microRNA set: TSEN54
Species: Homo sapiens
Database: miEAA, miRTarBase mature

microRNAs (22):
hsa-miR-1178-5p hsa-miR-124-3p hsa-miR-128-3p hsa-miR-214-3p hsa-miR-216a-3p hsa-miR-27a-3p hsa-miR-27b-3p hsa-miR-3202 hsa-miR-3619-5p hsa-miR-3681-3p hsa-miR-4747-5p hsa-miR-484 hsa-miR-5196-5p hsa-miR-6510-5p hsa-miR-6731-5p hsa-miR-6760-5p hsa-miR-6794-3p hsa-miR-7515 hsa-miR-761 hsa-miR-8073 hsa-miR-8085 hsa-miR-9500
